Organism: Homo sapiens
Source: Harmonizome dataset GeneRIF Biological Term Annotations
Set type: biological term
Association: gene-biological term associations from literature-supported statements describing functions of genes
Measurement: association by literature curation

Genes (1082):
SULT1E1 ARRB1 TRG SDC4 ITGAV CCN6 SERPINF1 SOST HNF4A SLC12A2 H2AX LRRK2 SLC4A1 TARDBP APRT TM4SF5 EGR1 CTSL SLC13A2 MIR424 ADRB2 CXCR4 APOBEC3G FOXM1 H2AZ2
F8 RIPK2 HSPA5 IMPDH2 CDKN2A MIR17 TAS2R1 RGS7 MIR1228 PTGS2 ASIC2 IGFBP3 FBXO4 PKM GLI1 SENP6 TNFSF13B TGFB1 CRH NR4A1 FAS HUS1 SRSF2 PTGIS EDN1
MIR200C OPRD1 STAT5B DUSP6 F5 ZC3H12A SLC4A7 ADAM10 DLL1 HMGB1 PTEN CA2 PTPA VSNL1 CAMKK2 REST ACE GAB2 RCAN1 TMBIM6 CLDN3 HTR1A ABCC3 MCHR1 PTPN1
NFKBIA CCL2 MAPK9 EFNB1 RAD21 TRAPPC1 GABRR1 RPS14 PRKCA PRPF18 CRHR1 ASL POU5F1 AGTR1 YY1 WNT10B IDO1 ADAM17 DNAJC3 ELN E2F2 BCKDHB RLN2 LEF1 ANXA2
IKBKB FGFR1 SLC3A2 MADCAM1 MIR210 DOK1 RPS25 MYBL2 CHEK2 TNFRSF8 EEF1A1 SDC1 POLH STK11 RN7SK PAX5 CHRNB2 SLC25A5 KAT2B DPY30 LRRC32 CHRNA3 PSEN1 KCNK9 EIF4E2
RIOK1 SLC1A2 NOS3 PTGER3 UNC5D PPM1G BCL2 TRPV5 JAK3 PLK2 PIK3CG ARF6 FEN1 SP3 E2F3 NTRK2 CSF3 KDM5B GNAI1 GNAS MVB12B AKAP5 MIR145 CCT2 CAGE1
CREG1 SORT1 AGO1 UBC SLC12A1 SERPINB1 EIF3J FOS CACNA1C PAK1 CXCR3 KLK3 SLC22A2 CRTC2 P2RY4 BACE1 FYB1 PTTG1 MAL MAPK1 AVEN MIRLET7A1 NOD1 PTGER2 IL22RA2
MIR15A ATMIN IL2 TBX2 DIO2 SLC8A3 POLL TRAF6 TAF6 MIF DRD1 APLP1 ORAI1 CD9 SKP2 UGP2 MIR365A IL13 TOP2A CIP2A SLC9A1 CCND2 GBA1 UCHL3 MIR199A1
SOCS3 HSP90AA2P WNT4 PIAS4 PDYN SMN2 IL1B CYSLTR2 BMP4 MC2R KIT ADCY6 SERPINA7 PTPRA RELA CYP2C9 TWIST1 GHRHR CNR2 EPHA2 HRH4 TNKS SOCS2 FLI1 SLC6A1
CASP8 CLDN16 IGFBP5 HNRNPH1 TLE3 ATM TRIM32 ADRB1 PRLR BDKRB1 CD70 ADM SMAD1 EIF4E INPP5K CYBB EGLN3 RB1 EBF2 CAMK2G DPP4 GNRHR PTK2 GCM1 FLT1
RUVBL2 ACYP2 KIR2DS4 MIR142 AGER PELP1 PIP5K1C PLA2G4A IRF7 DPP9 EIF4A2 TAB2 DCK NCOR2 TP53 TERT SEC61A1 CREM MACROD1 LIFR MAPK7 TP73 KCNH2 MTOR KHSRP
MAP3K3 CLDN5 RNASE4 OCRL AGT CSNK2A1 EAF1 CNR1 EFNB3 GP1BA MIR93 CXCR2 OXT PDCD4 SERPIND1 CD44 NOS1 KLRK1 NAB2 CD47 DAPK1 UTS2R CCT3 CDSN PDGFD
SIRT1 TGFB3 DPP8 SUMO2 ATP2B2 SERPINA4 ROCK1 NCK1 MAPK4 MIR16-1 MAP3K11 TST IFI27 GRHL2 MST1R TNFSF9 PIK3CA DYNLL1 MIR204 MIR18A F2 ETV4 TRIM63 CACNA1E YAP1
WNT2 TIMP1 AKT2 CBS ITGA2 ITPA CSK F2R OCLN GOLGA3 TRAF2 PDE3A RPS6KA1 CACNA1A MBD2 MIR21 NSD2 GJB2 ABCG2 FOXP3 IL23A GJA1 GORAB SPINK5 TAB1
RCC1 EIF2S1 DDB2 RNF41 CUX1 SERPINB3 PML INS ADCYAP1 NR0B2 ERO1A ZEB2 GLRA3 OPTN SERPINA1 NEWENTRY CBX2 EBNA1BP2 ANK1 HP WFIKKN1 EPAS1 MIR34A BIRC5 ENPP2
PRKAA1 PAK2 PTP4A3 ITGB1 RHD CDKN1A CGA MDM4 CD82 EGFR PDGFRA CCN1 AURKA SRPX2 PRSS8 MIR155 SENP7 KDR HDC SLC5A1 IL6R UIMC1 MAP2K6 CCN2 IFNG
NEUROD6 TLR1 EGR3 PROC SIRPA GPR55 DRD2 AURKC SLC46A1 USP28 BRAF TRB IL1A SLC10A2 H3C2 RAD51 CXCR1 GZMH CAPN2 BMPR2 WNT5A HSP90AA1 BRD2 RBM38 ANG
AICDA BRCA2 MIR182 FZD5 IL10 CALCRL FOXN1 PDPK1 OSMR CSNK1A1 CAMP FOXO4 NFE2L2 PTPN13 MC3R NLRP3 F3 KISS1R RAB31 RHCE PTPRO BCR IL21 LYZ NR1H3
CD1D SLC18A2 DSG2 TRPM5 MIR125A PDCD5 NTRK1 SP1 GJB1 PRKCE PLD1 CPM MOCS3 GAS6 FERMT2 EZH2 DROSHA CALCR KCNQ3 CISD1 SQSTM1 CASP6 NR1H4 KLF3 PIN1
TLR8 MIR183 ACP5 PTPN6 H4C16 QPCT PRKACB PDGFB IAPP VIPR1 F10 TACR1 RIGI PBK RIPK1 CXADR S1PR4 NCF1 TRD MAP4K1 MAPK3 HBEGF ANO1 DAZ1 MIR222
CENPA PRNP GJA5 PRMT7 GPSM1 TLR2 EDNRB FN1 EPO IGF1 OTUD7B PTPN11 NDC80 NGF VAV1 NFATC2 IL15 HIC1 AREG BMI1 FCGR2C MIR96 MIR19A ZEB1 ADCY5
PPP2R5C RAF1 CARTPT EIF2AK2 SIRT4 PRDM1 ANKRD11 CCR2 GM2A CFD WNT11 MAP3K7 ATP7A KLF11 RAB5A IKBKG IGFBP6 ABCC1 HNRNPA1 CHRM3 IRF1 RNASE3 AGR2 SNAI1 PCNA
SOD1 IRAK1 DDX17 LIN28A PRKCZ ABCC2 ANO2 ARG2 CD19 PALB2 APP PACSIN3 ROCK2 ABO VWF MMP9 RCHY1 VKORC1 FKBP1A ALDH5A1 FOSB BDNF MSH2 SERPINB5 ELANE
IFNAR2 RHO FKBP5 CSF1R SPRTN ABL2 CIITA CTCF CHRM1 ALB EPHA3 CHGA MIR200B LRP6 AJUBA RFK FURIN AVPR2 CXCL12 MDM2 BRCA1 DEPTOR LGMN YBX1 CYCS
RGS2 ARR3 PTX3 CHRM2 MED1 RAD52 PRKCD BGLAP CCR7 APOH KCNMA1 STIM1 ERBB3 NMU SMAD2 S100A5 IL17A WNT1 FXYD1 CYP2B6 NKX3-1 IFNB1 MSH6 HGF FSTL3
GRM1 HMGA1 NRG1 SRP19 H2AZ1 LGALS3 MIR221 ABCB1 GJA3 NOTCH3 GABRA1 DOK2 ANPEP RAC1 PRDX5 RUNX2 MMP13 TFRC OSM MIR27A F7 TGFA TBXT OXSR1 C5AR1
MYCN EIF4EBP1 QDPR SKI MIR508 ALDH1A3 EAF2 SLC29A1 CSNK1E AGO3 HLA-DRB1 CST3 S100A9 ARRB2 MSH3 REPIN1 DEFA1 PTN MAPK8 KIR3DL2 CYP51A1 HIF1A FPR1 APEX1 MIR373
DNM1L SLC1A5 NPPA SMAD7 BSG CDC42 GATA3 ETF1 CDC37 FKBP8 MUC1 SLC1A1 VEGFA CILP PRPS1 IGF2 ERBB2 CCL5 DMTN SIK2 XBP1 ACAP1 JAG1 PDE4A TNFSF15
ASIP PROM1 DYRK1A VCP PIP MYOCD RET SOX9 ALOX15 ITGB3 AP2M1 DIABLO BEST1 NFATC1 GAD1 SPRY2 TAPBP SATB1 KNG1 BTG2 THBS1 IRAK4 CHRNA4 HRAS FST
TLR3 GAD2 SST ATP7B MAOB LCN1 TGM2 FABP7 PPIB FPR2 F11 NKX2-1 GSTP1 HEXB NEIL2 CFTR MYB BRS3 FSHR MIR146A SNAI2 CD4 CCL18 SMAD9 CTNNB1
NUP98 MMP2 CYP19A1 NFE2 PPME1 THBD PAWR MIR24-1 MAPK14 IGFBP2 ALK CASP3 CDK1 GPN1 MET P2RY2 NEDD9 LIMK2 MIRLET7G MIR181B1 SERPINC1 ARF1 B2M GDNF HCAR1
DUSP22 CASR VEGFC SOX2 UBE2B MIR20A SELENOS ALOX5 TRPV1 CORO1A CLDN9 IL10RB MIR1247 CXCL8 DNAJA3 TNFRSF1A VHL NPY ASIC1 ALDH1A1 APOBEC3F MDC1 CTSG SPN CDK4
ABCA1 RBM4 GHRH GHSR EIF4G1 TBXA2R BACH1 CLDN7 BAMBI SLC2A1 MSX1 AZU1 DNM1 MIR17HG PASK GATA1 LGALS1 MAP1LC3A CCND1 CAMK1 PPARD SLC10A1 FLT3 CCR5 SMAD3
GH1 EFNB2 MC1R SLC12A5 TRPV3 MX1 MIR122 PPP2R5E TF SKIL PEBP1 GADD45A DICER1 ITGB2 TLR4 SLC1A4 CDK6 EGR2 RUNX1 ADCYAP1R1 ETS2 PDCD6IP NRROS JAK2 GATA4
ABCA3 NOTCH1 FGFR2 AKT1 PTGER4 CCKBR PIK3R1 MEN1 CACNA1D VIP HSPB8 FAF1 GLRA1 CSF2RB FGFR3 BCL3 POLM TTK RTN3 KIF4A FASLG P2RX7 PRL PER3 PDE5A
TNF MAP3K5 CD40 NOD2 FOXO1 DUOX1 ALOX15B GCK GPR143 RAPGEF3 MIR23A EFNA1 RNASE2CP MIR1-1 AR AURKB HAO1 CAAP1 VEGFD CLN6 SLCO1B3 DDT OPRK1 ZBTB16 E2F1
GDI1 CSF3R CCL20 UBE2G2 CXCL11 ROR2 IFNE CSF1 RNASEL PSD NR1D1 STAT1 SP7 CX3CR1 MIR302A ESRRA NSD1 S100B CYGB CRTC1 PTPRN SLCO2B1 CD40LG DNM2 EIF3B
FASN JUNB PLCB3 CAV1 CALM1 MAPKAPK5 CDYL CHRNA7 MIR494 LHX2 AGRP TFAP2A RBBP7 LIPH TAC1 SLC8A1 XAF1 HLA-G SUFU SERPINE1 ADAM15 RAD1 NOX1 IL3 MAOA
ZFYVE26 MIR138-1 PDGFRB PSMC3 FLT4 PLK1 AQP4 MC4R MMP1 PLN NPM1 NCOA3 DDR1 MCPH1 ITGA5 PPP2CA RND3 GAB1 MYC CDK8 XPO1 LRP5 RNASE1 SCAP CTSD
DUSP1 APOBEC3A TNFRSF11B MIR7-1 PPM1D USP7 EWSR1 MIR548M KIF11 ADRA1A RPS6KB1 MAP2K3 SUMO1 BTRC FKBP4 IGF1R PRKACA ESR1 TMBIM4 TP63 TRDMT1 SLC6A2 GAST NCF2 GBP1
GRB2 POLR1H PROKR2 SMAD6 MAPK10 BARD1 ASPN PGR SERPINI1 ABL1 PTGIR MIR203A ATG4B RYR1 NFKB1 MAP2K1 GLRX5 TLR6 CYLD TIMP2 RHOA ERBB4 FBP1 GABRB2 MIR214
SLC8A2 SNCA IL31 GARS1 CACNA1H KL USP8 QKI CDC34 SMARCA2 DRD5 LHCGR CDK2 HTR3A ICAM1 HLA-DRB3 SMAD5 HTR3B EP300 ACTA1 TOP1 PSME3 RAPGEF4 CA4 STAT5A
RNF114 PRKD1 PTPRZ1 MIR34B BID TAL1 FGF2 CD81 S1PR1 IL6 MAPK8IP1 DMD FOXO3 SRC SLC12A7 S100A8 SUMO3 RAD9A SNRPA H2BC10 ALKBH8 TSHR SCNN1A GHR STAT3
WASF3 TNFSF10 HMOX1 S1PR3 BCL10 SALL4 KCNQ2

Gene set: loop
